translational initiation
Saccharomyces cerevisiae S288C, Gene Ontology annotations

The process preceding formation of the peptide bond between the first two amino acids of a protein. This includes the formation of a complex of the ribosome, mRNA or circRNA, and an initiation complex that contains the first aminoacyl-tRNA.

Identifier: GO:0006413
Synonyms: translation initiation
Parent terms: is a metabolic process; part of translation
Child terms with annotated genes: formation of translation initiation ternary complex (1); cytoplasmic translational initiation (32); mitochondrial translational initiation (14)
Aspect: biological process
Evidence codes: IBA biological aspect of ancestor; IC inferred by curator; IDA direct assay; IEA electronic annotation; IGI genetic interaction; IMP mutant phenotype; ISA sequence alignment; ISS sequence or structural similarity

Genes annotated directly (39):
- CDC33 (translation initiation factor eIF4E): involved in, IEA; IBA; ISS PMID:3062383
- CTK1 (cyclin-dependent serine/threonine protein kinase CTK1): involved in, IMP PMID:25416238
- DBP1 (putative DEAD-box ATP-dependent RNA helicase DBP1): involved in, IMP PMID:14763975; IGI with DED1 PMID:31299079; IEA
- DED1 (DEAD-box ATP-dependent RNA helicase DED1): involved in, IMP PMID:14763975; IMP PMID:9045610; IEA
- FUN12 (translation initiation factor eIF5B): involved in, IBA
- GCD11 (translation initiation factor eIF2 subunit gamma): involved in, IMP PMID:23063529; IDA PMID:8947054
- GCD7 (translation initiation factor eIF2B subunit beta): involved in, IBA
- GCN3 (translation initiation factor eIF2B subunit alpha): involved in, IBA
- IFM1 (translation initiation factor 2): involved in, IEA; ISA PMID:1935960
- IMT1 (tRNA-Met): involved in, IC PMID:9023104
- IMT2 (tRNA-Met): involved in, IC PMID:9023104
- IMT3 (tRNA-Met): involved in, IC PMID:9023104
- IMT4 (tRNA-Met): involved in, IC PMID:9023104
- NIP1 (translation initiation factor eIF3 core subunit c): involved in, IDA PMID:23105002; IDA PMID:9671501; IMP PMID:9722586; IEA; 1 more
- PRT1 (translation initiation factor eIF3 core subunit b): involved in, IDA PMID:23105002; IMP PMID:3029094; IDA PMID:9671501; IEA; 1 more
- RDN25-1 (25S ribosomal RNA): involved in, IMP PMID:26824023
- RDN25-2 (25S ribosomal RNA): involved in, IMP PMID:26824023
- RLI1 (Fe-S cluster-binding ribosome biosynthesis protein): involved in, IMP PMID:15277527; IMP PMID:15660134; IBA
- RMD9 (Rmd9p): involved in, IGI with RSM28 PMID:17194786
- RPG1 (translation initiation factor eIF3 core subunit a): involved in, IDA PMID:23105002; IDA PMID:9671501
- RPL24A (60S ribosomal protein eL24 RPL24A): involved in, IMP PMID:30407570; IEA
- RPL24B (60S ribosomal protein eL24 RPL24B): involved in, IMP PMID:30407570; IEA
- RPS16A (40S ribosomal protein uS9 RPS16A): involved in, IGI with RPS16B PMID:30481328; IEA
- RPS16B (40S ribosomal protein uS9 RPS16B): involved in, IGI with RPS16A PMID:30481328; IEA
- SIS1 (type II HSP40 co-chaperone SIS1): involved in, IMP PMID:8513501; IBA
- SUI2 (translation initiation factor eIF2 subunit alpha): involved in, IDA PMID:8947054; IBA
- SUI3 (translation initiation factor eIF2 subunit beta): involved in, IDA PMID:8947054; IEA
- TIF1 (translation initiation factor eIF4A): involved in, IDA PMID:1502180; IMP PMID:1502180
- TIF11 (translation initiation complex factor eIF1A): involved in, IEA; IBA
- TIF2 (translation initiation factor eIF4A): involved in, IDA PMID:1502180; IMP PMID:1502180
- TIF3 (Tif3p): involved in, IDA PMID:7543843; IGI with TIF1 PMID:8404866; IMP PMID:8404866
- TIF34 (translation initiation factor eIF3 subunit i): involved in, IDA PMID:23105002; IDA PMID:9671501
- TIF35 (translation initiation factor eIF3 core subunit g): involved in, IDA PMID:23105002; IDA PMID:9671501; IBA
- TIF4631 (translation initiation factor eIF4G): involved in, IMP PMID:12810920; IMP PMID:25533483; IBA; IEA
- TIF4632 (translation initiation factor eIF4G): involved in, IDA PMID:22851688; IMP PMID:22851688; IBA; IEA
- TOR1 (phosphatidylinositol kinase-related protein kinase TOR1): involved in, IMP PMID:8741837
- XRN1 (chromatin-binding exonuclease XRN1): involved in, IMP PMID:30899024
- YGR054W (translation initiation factor 2A): involved in, IDA PMID:12133843; IMP PMID:12133843; IEA; IBA
- YNCC0008W (tRNA-Met): involved in, IC PMID:9023104

Genes annotated directly: involved in, IEA (8):
CAF20 FMT1 PET122 SUI1 TIF5 TIF6 TMA22 TMA64

Complexes and other annotated entities (5):
- Eukaryotic translation initiation factor 4F complex, variant TIF4632: involved in, IEA
- Eukaryotic translation initiation factor 2 complex: involved in, IDA PMID:8947054
- Eukaryotic translation initiation factor 4F complex, variant TIF4631: involved in, IEA
- Eukaryotic translation initiation factor 3 core complex: involved in, IDA PMID:23105002
- Eukaryotic translation initiation factor 2B complex: involved in, IEA

Further genes annotated to more specific terms (26):
- TMA20 (translation machinery-associated protein 20)
- GCD6 (translation initiation factor eIF2B catalytic subunit epsilon)
- HCR1 (translation initiation factor eIF3 core subunit j)
- AEP3 (Aep3p)
- GCD2 (translation initiation factor eIF2B subunit delta)
- RDN18-2 (18S ribosomal RNA)
- AEP2 (Aep2p)
- MRX8 (translation initiation/elongation factor MRX8)
- CSN9 (Csn9p)
- MRP21 (mitochondrial 37S ribosomal protein bS21m MRP21)
- BUD27 (prefoldin-like protein)
- UGA4 (Uga4p)
- HYP2 (translation elongation factor eIF-5A)
- MSC6 (Msc6p)
- PAT1 (deadenylation-dependent mRNA-decapping factor PAT1)
- MTF2 (Mtf2p)
- YBR062C (uncharacterized protein)
- SLS1 (Sls1p)
- RSM28 (mitochondrial 37S ribosomal protein mS46 RSM28)
- QRI5 (mitochondrial 37S ribosomal protein mS38 QRI5)
- PET309 (Pet309p)
- RDN18-1 (18S ribosomal RNA)
- MRP51 (mitochondrial 37S ribosomal protein bS1m MRP51)
- GCD1 (translation initiation factor eIF2B subunit gamma)
- MSS116 (ATP-dependent RNA helicase)
- AIM23 (Aim23p)
